miRNA metabolic process (GO:0010586)
Danio rerio, FishEnrichr library GO Biological Process GeneRIF Predicted zscore

Set type: genes predicted for the term from their co-expression with genes already linked to it

Genes (119):
acvr1l, ajuba, akap12b, anln, arf1, asb11, aspm, asz1, aurka, avd, axin1, caprin2, ccnb1, ccnb2, ccnd1, ccne1, cdc25b, cdh1, cdk2, cdk9, cdt1, cenpw, chd7, chd8, cnot8,
cnp, ctbp1, ctcf, ctnna1, ctnnb2, ctsba, ddx39ab, desi2, dkc1, dtl, dvl2, eif4ebp3l, elavl1a, eomesa, epb41l5, esco2, ezh2, fbl, fgfr1a, foxh1, gdf3, gdf9, grhl3, gspt1l, has2,
hcfc1a, hdac1, her5, irag2, jmjd6, lft1, llgl1, llgl2, lmo7b, lnx2b, med24, metap2b, micall2a, mych, ncapd2, ncaph, nolc1, nucleolin, pak4, pcna, pias4a, pip5k1aa, plk1, plrg1, porcnl,
pou5f3, prmt6, prpf8, rac1a, racgap1, rad21a, rarab, rbpja, ror2, ryk, sae1, sall4, sass6, slc16a3b, slc43a1a, smad5, smarca4a, smarcc1a, snai1a, snu13b, snw1, sox11b, sox19a, sox19b, sox2,
sox3, spns1, ssrp1a, tbp, tbx16, tdgf1, tjp3, tmprss4a, tnpo2a, tor1, ttk, uhrf1, unga, vangl2, vgll4l, vox, vrtn, wnt11, znf574
